Set: PMC2789271__F1
Species: Homo sapiens
Database: Harmonizome dataset PFOCR Pathway Figure Associations 2024
Description: Gene selection in the TGFß signaling pathway (Pathway Figure Optical Character Recognition, )
Study: PMC2789271
Link: https://pfocr.wikipathways.org/figures/PMC2789271__F1.html
Set type: pathway
Association: protein-pathway associations extracted from figures in published literature
Measurement: association by literature curation

Genes (14):
SMAD1, SMAD2, SMAD3, SMAD4, SMAD5, SMAD6, SMAD7, TF, TGFB1, TGFB2, TGFB3, TGFBR1, TGFBR2, TGFBR3
